Gene list: sialic
Organism: Homo sapiens
Source: Harmonizome dataset GeneRIF Biological Term Annotations
Set type: biological term
Association: gene-biological term associations from literature-supported statements describing functions of genes
Measurement: association by literature curation

Genes (61):
- ORM1 (orosomucoid 1)
- FGA (fibrinogen alpha chain)
- RENBP (renin binding protein)
- CD22 (CD22 molecule)
- GJA1 (gap junction protein alpha 1)
- FCN1 (ficolin 1)
- ACP5 (acid phosphatase 5, tartrate resistant)
- ST8SIA4 (ST8 alpha-N-acetyl-neuraminide alpha-2,8-sialyltransferase 4)
- DMBT1 (deleted in malignant brain tumors 1)
- SIAE (sialic acid acetylesterase)
- NANS (N-acetylneuraminate synthase)
- ST8SIA2 (ST8 alpha-N-acetyl-neuraminide alpha-2,8-sialyltransferase 2)
- SLC17A5 (solute carrier family 17 member 5)
- PRNP (prion protein (Kanno blood group))
- PTPRC (protein tyrosine phosphatase receptor type C)
- VWF (von Willebrand factor)
- PLA2G4A (phospholipase A2 group IVA)
- PILRA (paired immunoglobin like type 2 receptor alpha)
- GNE (glucosamine (UDP-N-acetyl)-2-epimerase/N-acetylmannosamine kinase)
- CXCL14 (C-X-C motif chemokine ligand 14)
- SIGLEC9 (sialic acid binding Ig like lectin 9)
- NTRK3 (neurotrophic receptor tyrosine kinase 3)
- CGA (glycoprotein hormones, alpha polypeptide)
- SIGLEC5 (sialic acid binding Ig like lectin 5)
- SIGLEC1 (sialic acid binding Ig like lectin 1)
- PDPN (podoplanin)
- ST3GAL4 (ST3 beta-galactoside alpha-2,3-sialyltransferase 4)
- PMEL (premelanosome protein)
- CD14 (CD14 molecule)
- CLEC7A (C-type lectin domain containing 7A)
- CGB3 (chorionic gonadotropin subunit beta 3)
- LHB (luteinizing hormone subunit beta)
- CASP3 (caspase 3)
- CMAHP (cytidine monophospho-N-acetylneuraminic acid hydroxylase, pseudogene)
- CRP (C-reactive protein)
- PAEP (progestagen associated endometrial protein)
- FN1 (fibronectin 1)
- TLR4 (toll like receptor 4)
- TF (transferrin)
- SELL (selectin L)
- ST6GAL1 (ST6 beta-galactoside alpha-2,6-sialyltransferase 1)
- CLEC4M (C-type lectin domain family 4 member M)
- CD33 (CD33 molecule)
- SFTPD (surfactant protein D)
- SIGLEC8 (sialic acid binding Ig like lectin 8)
- HTR2A (5-hydroxytryptamine receptor 2A)
- CD209 (CD209 molecule)
- SLC35A1 (solute carrier family 35 member A1)
- NEU3 (neuraminidase 3)
- SIGLEC7 (sialic acid binding Ig like lectin 7)
- FGB (fibrinogen beta chain)
- SCN4A (sodium voltage-gated channel alpha subunit 4)
- NEU1 (neuraminidase 1)
- FGG (fibrinogen gamma chain)
- CASD1 (CAS1 domain sialic acid O acetyltransferase 1)
- SOCS3 (suppressor of cytokine signaling 3)
- SERPINA1 (serpin family A member 1)
- APOB (apolipoprotein B)
- EPO (erythropoietin)
- LGALS3 (galectin 3)
- PECAM1 (platelet and endothelial cell adhesion molecule 1)
